# Claudins (CLDN)

Organism: Homo sapiens
Source: HGNC gene groups

Claudins are a family of proteins that are the most important components of the tight junctions, where they establish the paracellular barrier that controls the flow of molecules in the intercellular space between the cells of an epithelium. They have four transmembrane domains, with the N-terminus and the C-terminus in the cytoplasm.

Members (23):
CLDN1, CLDN10, CLDN11, CLDN12, CLDN14, CLDN15, CLDN16, CLDN17, CLDN18, CLDN19, CLDN2, CLDN20, CLDN22, CLDN23, CLDN24, CLDN25, CLDN3, CLDN4, CLDN5, CLDN6, CLDN7, CLDN8, CLDN9

Identifier: HGNC group 488
Parent terms: subgroup of Tetraspan junctional complex superfamily
